Organism: Sus scrofa
Source: Gene Ontology annotations
Aspect: molecular function
Evidence codes: IEA electronic annotation

Genes annotated directly (1):
- BAAT (bile acid-CoA:amino acid N-acyltransferase): enables, IEA

GO term: glycine N-choloyltransferase activity
Catalysis of the reaction: choloyl-CoA + glycine = CoA + glycocholate.
Identifier: GO:0047963
Parent terms: is a acyltransferase activity, transferring groups other than amino-acyl groups
